Organism: Homo sapiens
Source: Human Phenotype Ontology gene annotations

Genes with this phenotype in their diseases (2):
- CTRC (chymotrypsin C): Tropical pancreatitis (ORPHA:103918, very frequent)
- SPINK1 (serine peptidase inhibitor Kazal type 1): Tropical pancreatitis (ORPHA:103918, very frequent)

Phenotype: Chronic calcifying pancreatitis
A form of chronic pancreatitis that is characterized by calcification.
Identifier: HP:0005236
Parent terms: is a Pancreatitis
